Set: ETV3
Species: Homo sapiens
Database: Harmonizome dataset JASPAR Predicted Human Transcription Factor Targets 2025
Description: ets variant 3.  (NCBI Entrez Gene Database, 2117)
Link: https://ncbi.nlm.nih.gov/gene/2117
Set type: transcription factor
Association: target gene-transcription factor associations predicted using known transcription factor binding site motifs
Measurement: association by computational motif search

Genes (1514):
H4C15, SLC39A13-AS1, ISY1-RAB43, H3C7, ZNF101, CT45A8, MRPS34, SPATA17, ZNF646, ZNF668, PPAN-P2RY11, LINC02762, TOMM6, PHB2, EMG1, IPPK, ELOF1, MED12, POTEB3, R3HDM4, SLC38A1, PRDX5, FRS3, VAMP7, CHCHD2,
TXN2, ZNF557, MBD3L3, PRRG2, FTHL17, UTP3, EIF1AD, STEAP4, SH3BGRL, TMEM258, FEN1, OGFOD1, MYBL1, KLHL34, DPM1, MOCS3, ZNF514, CNBD2, RPS20, TTR, ZNF341, NOL10, POLG2, MOCOS, CT45A10,
LGALS12, CT45A7, GRPEL2, TRMT112, PDAP1, TTF1, ANKRD37, SPNS1, ZFP3, ARPC4-TTLL3, SOWAHC, SEPTIN10, RSL24D1, COX10, CDC27, SF3A3, SMIM26, ANKRD42, OXLD1, CCDC137, ISG20L2, ZNF384, SUPT20HL2, UNC45A, STK36,
MRPL20, KLF18, MORN1, TMEM69, SND1, SOCS4, SLC25A21, SNX14, E2F4, BNIP2, MAGOHB, TCEANC, DDHD1, BORCS8, POLR1B, SLC1A4, FADS2, GIN1, POLR1D, ZDHHC7, HTRA2, LCA5L, PMPCA, ENTR1, PLD3,
COPS3, TRAPPC14, DDX53, PROC, PRR20E, SMUG1, ADAT1, SLC24A1, INTS14, MARK2, NICN1, ATP13A4, BBIP1, PANK3, FAM149B1, FAM110A, SLC48A1, TMEM116, DCP2, LDLR, HPS5, OSBPL6, NDUFA2, UTP18, ZNF641,
PLEKHG7, BIN3, HADHA, FIBCD1, ZNF212, CTSZ, IRF6, NHSL1, S100A13, EXOC1, MBTD1, SLC25A18, EPHA2, ARL16, AKAP17A, DDOST, APPL2, FAM32A, PPIL3, XRCC4, TMEM167A, FKBP2, UMAD1, MDH2, MPZL3,
RTF2, PRKAB1, EAF1, MTRF1L, TADA3, TAF1C, DCTN5, PALB2, CA13, RBIS, UGGT1, LMNB2, PLCXD1, ADPRS, DDX27, TAF1A, COX5B, KCNG4, ALG10B, PSME2, RNF25, NSUN5, FKBP15, SLC31A1, UQCRQ,
OSR2, SLFN12, HSPA4, ALKBH3, ACTA2, EIF4ENIF1, COX17, SNRPA1, HIPK1, AURKAIP1, MRPS18C, NOP53, TMEM230, TRAF7, PEX2, WDR24, COPS7A, VIPAS39, UBL4A, WDR1, LPXN, SPATA2, PEF1, CD2BP2, HOMER2,
RAMAC, ZBED8L, AKAP9, AP3S1, ATG12, DHX38, TPD52L2, CAPZA1, MORC3, TMED3, TBP, TRIP10, GEMIN8, BUD31, PSMD13, SIRT3, MEF2B, BORCS8-MEF2B, SMIM15, ZNF564, GTPBP4, PIGF, WDR90, MTMR14, KCNMB3,
CFAP73, RBM28, SNX7, MRPL30, ZDHHC4, CST11, GATAD1, METTL17, NLRP3, MAGEB6, SMIM44, CCDC18, APPBP2, DLL1, POC1B-GALNT4, RPL29, DPEP2, DYNLRB2, NGDN, CYB561A3, PPIP5K2, YDJC, GPX1, PRR14, NBPF10,
NAA60, RBM17, AUP1, SFSWAP, TEX13C, TEX22, CCPG1, PIERCE2, KIF14, CAMKMT, OST4, FMR1NB, IRAK1BP1, CHEK2, MSH3, DHFR, FAM163A, KRABD2, ATAD2, WBP4, CDK17, LRP10, RBM19, YTHDF3, ATP5F1B,
PCDHA4, ZNF334, PSMD7, CCDC97, ADIPOR1, H2AC11, MTR, FGF20, EMC7, PGBD4, PTPRE, ZNF528, FOXRED1, SRPRA, NTAN1, SKAP1, PCBP4, CDK13, GOLGA3, H2BC4, TEX10, GCA, ARPIN-AP3S2, VPS72, PUS7L,
RPS19BP1, ELAC2, PLEKHG2, STK31, ITGA7, PNMA5, VPS4B, PRKD3, SEC22B, ZC3H18, ADAMTS7, ZNF669, ZNF284, COQ4, TRUB2, SNRPA, PPIB, UVRAG, YJU2, DGUOK, FBXO21, ASMT, NDUFA12, MAGEL2, AGER,
DCPS, LEO1, SEC14L3, QRFP, COX7A1, U2AF1, STAMBP, AP1G2, FAAP100, HARBI1, SLC12A2, ACTR2, ZNF775, NUP50, MRPL17, ZZEF1, VRTN, ABCD4, QSER1, SNRPD2, ZNF865, MARCHF11, SLC16A9, CYREN, PARP1,
TMUB2, RPRD1A, TF, ZEB1, KXD1, CSTPP1, ACSL4, FBXO24, RNF31, TYRO3, PRAME, GCC1, VTI1A, IL2RA, FOXL2NB, FOXL2, OAZ1, JSRP1, SMOX, TEFM, ENTREP1, RANBP3, COL22A1, SH3BP5L, FCMR,
IFT54, CNOT2, MUS81, AP3M1, AK1, MED14, USH1C, NAIP, SERF2, ZNF160, ARHGEF12, C2CD4A, P4HA1, TIMM10, MPHOSPH9, MLLT11, SUCLG2, NCK2, ZNF169, TRMT2A, PPP1R35, ZNF148, NR4A2, HSD17B14, CCDC30,
CDKL5, PPP1R12C, TACR2, PHF7, GABBR1, POTEC, MFSD6L, GOLGA2, MCC, IARS2, FAM174C, PITRM1, POTEG, MMP12, TMPRSS13, MFGE8, ZNG1B, PSD4, ESYT2, RNF7, SLC35F6, CENPA, MCPH1, VGLL2, TOR1AIP2,
VCP, TMEM107, PCDH12, PLK4, SEPTIN7, IVL, SNAI3, CPAMD8, DCLRE1B, PTCHD3, NHP2, KRT85, GRIK5, EIF4A1, TTC31, MMAB, SLTM, SARS2, CDH4, GPBAR1, GPR6, HAVCR2, RAB32, ADAM29, NOTCH2NLB,
KRABD1, EIF5B, DNAJC15, BCL7C, GLYAT, OSTC, GLRA3, RNF144B, OS9, DNAJC5, LRRC73, CD99, HGS, PPFIA1, CIMIP4, ARL4C, ITGAE, C1QTNF5, ZNF213, CHRM5, MINDY3, THAP10, TAF1L, DMAP1, ERBB2,
VPS52, RPS18, OGFOD2, ZNHIT1, NSUN3, DHFR2, SLC25A32, ARIH2, DHPS, SENP7, PRR3, H2BC12, COG3, EDRF1, BOD1L1, KLC3, IL5, MPLKIP, OSGEPL1, CFAP298, CFAP298-TCP10L, PAFAH1B2, EXOC5, TM9SF3, HSPBP1,
PARS2, ZNF653, NXT2, ZNF787, ITGB1BP1, CZIB, MUL1, ATXN2, PYCR2, NIF3L1, SUDS3, ZNF414, TMEM161B, TNPO3, UBXN2B, NSUN6, ARL5B, PIK3C3, DAXX, PPP4R4, PPP1R15B, ZNF596, MED18, AZIN2, CKS1B,
DDX56, ODAD3, GZF1, ZNF12, SLC34A1, ARID2, TBC1D15, MKRN3, CARS1, SLC26A11, GDF9, HGD, INO80B, NMBR, VTA1, SRRM2, KTI12, CYB561, CEP95, HELQ, ZNF518A, AVL9, ZFP91, CMC4, BRCC3,
DTD1, HARS1, DEPDC1B, FBXO38, GCC2, TIPE2, TNFAIP8L2-SCNM1, TOE1, MRPL40, ZNF581, ZNF580, SNF8, SDF2, IL20RA, GTF2A2, PSEN1, NAA10, ARHGAP4, CENATAC, PARK7, MB21D2, MAP3K13, ASB6, CCDC122, CLCN6,
MTHFR, SMURF2, RPS14, UBE2N, CFAP61, UQCC4, STEEP1, ANKHD1, BUD13, ZNF578, HCAR3, CCN4, BLZF1, ZNF417, PPP4C, TIMM23, SNRPD3, GUCD1, AP1S2, IMPA1, LEMD2, TMEM11, FKBP1A, ANGPTL6, HOXB7,
GFM1, SYF2, SLC10A3, TXNL4B, SCFD2, CPSF7, SDHAF2, NUDT21, NECAP2, MRPL54, ZNF124, LIPT2-AS1, PAQR9, THAP7, KLRG1, PLXNB1, POP5, MRPS23, GTF3C2, TCP1, RFNG, ANXA4, SUPT7L, SMG5, MFSD6,
NCBP1, CPT2, SAP30BP, RECQL5, PDCD11, ATP5MK, TREML2, HEATR5B, XKR7, TATDN1, LYSMD1, KIF5C, DCTN3, FAM221A, TFB1M, SLC75A1, CDK5RAP1, PSMC6, SF3A2, ST6GALNAC4, MRPL13, MTBP, RPS4Y1, RNF103-CHMP3, FAM228B,
SF3B6, ZNF768, RMP64, HSPB8, INTS6, RAD23A, METTL25B, IER3IP1, SENP1, NHLRC1, SLC38A10, FANCI, UNC50, COA5, GPR174, N4BP2, TFIP11, TRIM21, H3C13, MBD4, GATD3, ULK4, KNOP1, SPTLC2, ATP7A,
PGK1, SCRN3, CIRSR, ZFHX2, AKR1D1, GPBP1L1, HNRNPA1L3, HELB, CPT1B, TMEM74B, PRPS1L1, UBP1, RBL1, PCDHGB2, PADI3, ARHGAP42, AKT1S1, ICE2, CD207, SNRPG, RTL8A, MOGAT2, VPS16, SLC6A1, STK4,
DENND4B, DNAJC28, CSNK1G1, IMMT, POLRMT, MRPL10, LRRC46, SHOC1, RAB3GAP2, POLDIP3, STIL, HIRIP3, SELENOF, CNOT10, MAPKAP1, PREPL, SETX, ARL10, UHRF2, DNAJC19, IFNA13, HCCS, ATP2B4, BORA, MZT1,
RAB5A, EFHB, DZIP3, CIP2A, GAL3ST1, BMPR2, CCDC136, MRPL24, SPATA1, NLRP7, CEACAM18, ACAD8, MYADML2, NIBAN3, FAM90A10, FAM90A19, ZNF534, TAF2, RNF123, MON2, EIPR1, BCL11A, SLC12A8, ZNF83, FBXO48,
APLF, NEDD9, TUBGCP5, POLE, GPATCH4, MRPL53, NAGPA, FCRL1, DOC2A, PLAA, ETFB, FAM187B, OTC, RPGR, YIPF3, KLHL6, RPL13A, MINDY4B, RNF115, NEK7, COMMD8, CDCA8, AIRIM, IMPDH1, PLA2G10,
EOLA2, NUP43, CXCL8, PDPK1, POTEF, NUDT5, CDC123, ZFAND4, MCL1, FKBP4, ANKUB1, TNRC6C, HORMAD1, KIAA1328, ZNF136, HSCB, JKAMP, L3HYPDH, OR5V1, RCOR2, SHCBP1, ZNF324, TM6SF1, RASA3, LRRN1,
NLRP13, SEC31A, CCT2, MORN3, TMED5, TRIO, CCDC40, GRK5, ZBTB46, DUXB, CABYR, RORA, TOGARAM1, EN1, ZNF227, REPS1, MRPL33, CARD6, CGN, SYN3, IL27, ROBO3, PON3, CPHXL, ZNF45,
ENO3, ARHGAP11B, ARHGAP11A-SCG5, ENPP1, MTMR9, CDK20, ANKRD44, ZBTB6, PDE8B, ERCC2, UBB, SIRT5, HSPA13, STX5, RBMY1F, RBMY1E, RBMY1D, TCP11L2, PTPN12, NPEPPS, KDM5C, HOOK2, CLTRN, PIK3CB, NPAS3,
NAXD, INTS4, PSMB5, THOC2, IL17RA, PKP2, CA6, ADORA2B, POLR2D, ZKSCAN2, ZNF133, ATP5F1E, HDDC2, KANSL2, GPATCH2, KRT3, NQO1, RGS7, CRYGB, ANKRD17, IGBP1, ABHD8, TMEM128, ITGAV, FTCDNL1,
DEPTOR, RNASEH2C, TPGS1, MAN2C1, UQCRB, ADAM30, TPM4, METTL24, GOLPH3, NVL, DDX49, ATG13, CC2D1A, BRME1, REXO4, MRPL23, ZNF2, MTERF4, MECP2, TLR1, TLR6, BBLN, NOL4L, CCZ1B, PLIN4,
STPG2, PGGT1B, ESRP2, KCNA10, IFIT2, SH3BP1, TMEM220, VCPKMT, REC114, ADAM17, PRSS56, BNC1, TUBGCP6, SERPINA2, NR5A1, CPEB1, ZNF436, SH3GLB1, TBC1D10A, CCL5, ZNF808, SIPA1L3, ZNF462, FIZ1, ADCY5,
ZC3H3, RB1, AK8, ACP7, POLR1A, DACH2, ANKH, USF1, ALG9, GAS2, FANCF, USP3, KRT8, MTG1, RBP1, KRTAP4-3, SRSF2, RFC4, PDCD7, NCSTN, PTGR3, VHLL, YTHDC2, TMEM175, GAK,
HERPUD2, MYO9B, HAUS8, PRDX2, PPP6C, RLF, NLRP2B, MGAT5, FBXO44, PARPBP, NUP37, R3HCC1L, MLLT1, HPS3, MINDY4, WDHD1, BLM, ERGIC2, SAMD3, TMEM200A, INCENP, CTDP1, SLC49A3, ING1, LIAS,
RPL9, LRP3, MACIR, LPL, ATF6B, RPS6KC1, ADAP2, DNAJB12, NPY2R, AGFG2, TUT7, SHISA4, SACK1G, NOL6, FBXL15, HCAR2, ATG3, ZNF208, FBXW2, RAX, TMEM126A, PRP4K, ADO, MTMR6, ACOT13,
TDP2, SORCS1, ZMAT3, CCNYL1, BRD9, TRIP13, NOP16, ZDHHC14, MVP, TMED9, TMEM222, POGK, GSTA4, STARD3, DMWD, MYH7B, PRNP, ATP6V0B, TRIB1, RABL3, RCL1, MRM1, ITPKB, ZNF335, SCGB1A1,
UBE2Z, PSME4, PHF21B, KRT2, TSLIG1, RBBP4, SEZ6L, CHID1, PMEPA1, WASHC3, RRP15, FZR1, PTBP3, HERC2, FMNL2, ZNF347, PF4, CTDNEP1, LMAN1L, MYO10, TMEM182, SLC67A2, TUT1, EOGT, ZNF43,
CTBP1, HIGD2B, BBS4, ABHD15, CASP4, CCM2, HASPIN, NTRK2, PDPR, PLEKHD1, TSPAN9, FBXO33, ZBTB3, OLFML2A, SLC25A38, CIMAP1D, GJB7, DLEC1, DEPDC4, MARK1, FBXO32, MED6, CNOT7, ZNF562, ZBTB49,
TRIM43B, STARD3NL, TACO1, KRT12, RPE, EPHA1, STXBP2, LIN7C, TCTN3, ZNF627, ABCB6, NR2C1, GNPDA1, REPIN1, RPS3A, GTPBP8, INHA, LRIG3, ADSS1, FANCM, WDR83, SMIM8, TTC23, SERPINI1, PDCD10,
CALHM1, PHKA2, LRRC38, ZNF707, GPR152, CABP4, PUM2, SLC25A44, SNX31, PTPN3, PALM2AKAP2, ZFYVE9, SLIT3, MANEA, SMPDL3A, UFSP2, CFAP96, CARD9, AMMECR1L, SLC30A5, DNAAF3, GSPT2, CARNMT1, ZNF419, MED27,
CAMTA1, MISP3, DPPA2, KCTD13, POC1B, CRAMP1, IL17RD, CNOT4, PIWIL2, BRCA2, ZAR1L, KIAA2013, KLRC1, SAXO2, EFL1, RAPGEF5, TMC1, CTAG1B, CSNK2A2, YARS2, PHOX2B, SART3, ZIC1, RIC3, ZC3H4,
TTC33, TCTA, ZNF681, ACTR1B, DUSP12, EIF3G, HFM1, HS3ST4, CXCR2, PEDS1, LHFPL2, TOR3A, UCK1, KATNB1, LIN37, LSM10, SLC26A6, SHOX2, CEACAM21, PLCD1, ARHGEF2, NME6, PPARG, LZTR1, SPATA6,
KRABD5, MAU2, CYP26C1, SRF, RFPL3, EEF1D, HS3ST1, PUS3, LRRC75A, CARD10, GPR34, SLC35E1, BFSP1, DSTN, ELL3, FMO3, CSE1L, KANSL1L, SS18L2, FZD9, MLXIPL, F2RL3, DDB2, PRPF8, EML3,
SZT2, MED8, PCDHGA4, DNAAF2, COL25A1, ZNF688, STAC, SLC25A2, ZNF200, NDUFA1, RNF113A, RFPL4B, TONSL, HPDL, ZNF571, DEDD, ISM2, MGST2, OR4N2, MALL, IZUMO2, H2AX, ZNF14, EXD3, NOXA1,
ZNF57, RPS15, SFR1, TMEM35B, SCARA3, POC1A, SLC1A5, MANBA, PTK2, ADGRF3, UBE2T, FANCD2OS, STAU1, MRPL48, CYB5D2, LENEP, CAMK2B, ZNF597, AP1G1, SLC35F5, EIF3K, MAP4K1, XPC, LSM3, RSRC1,
COL4A6, TOMM40, NCAPH, RAB6A, OR51L1, ADAMTS17, PCDH20, TGFBR1, PDE8A, LOC124905743, DAAM1, TTC39A, GTF2H1, CCDC83, TCEA1, YIPF6, SMIM10, FYCO1, TRPM5, KCNQ1, APEX2, CALHM6, FNBP1L, RPUSD3, ZFP36L2,
TNFRSF1A, SPTLC1, OR2AE1, ZNF260, PCDHGB5, ARSJ, NCAPG, TRIM29, ZP2, YWHAZ, PPIC, SINHCAF, MAPRE2, ADAT3, SCAMP4, SHISA3, ASXL2, LBHD2, SLC22A3, FBXO31, COL26A1, OR8D4, IL7, NPBWR2, ZNF138,
TP53INP1, PCDHB15, DIS3, PDCL, CCNQ, SRRM5, GPR39, UFM1, GALNT15, POTEB, BRWD3, TIAL1, ETS2, ADORA3, ADAMDEC1, VSTM1, SMR3A, SHMT1, PRPSAP2, SRGAP2, MYH11, POTEI, SSU72L6, ICAM3, ANKRD35,
SETD2, MBNL2, CC2D1B, CCL23, IL36R, PLD4, CYP1A1, ISL2, IST1, TAAR5, DPH3, OXNAD1, CCNE1, FBXL7, ZC2HC1A, AKAP10, TTF2, SPINK7, CHD1L, OR5H1, WWC3, BCCIP, ETNK1, ST3GAL5, GET3,
GZMM, YAP1, MYO18A, RAET1E, ZNF616, USP4, THBD, HCK, SERPINB1, TRIM15, ADAMTSL3, LGALS7B, USP6NL, COX6B1, CDYL, GOLGA6L10, NUDT4, AGAP6, RPL32, ITGB3BP, PRR27, GOLT1B, RECQL, ATP5PF, TRAPPC3L,
METTL13, HPX, AVEN, FLNB, VPS13D, FTCD, RPL6, ARF6, SYNGAP1, MYCBP2, ENG, SEMA6D, HDAC11, COX7C, HSPA12B, PGP, GRAMD1A, EPS8L2, SPATC1, FUCA1, CXCL16, PICALM, STX1A, POLR1G, RGL4,
TMEM80, TSPAN10, DHX35, SLC25A34, MMADHC, ELMOD2, CLIC1, CCDC82, JRKL, USP37, CNOT9, RAB29, ITK, VSIG2, SERTAD3, SUCLG1, UBE2A, TPTE2, TMEM276, TMEM120A, GPR183, TMEM225, TOP1, MRFAP1L1, IFITM2,
NDUFV2, COMMD3-BMI1, CTDSP1, ACTRT2, SGK3, KRTAP20-3, ABRAXAS1, NOD1, BARD1, DNAJB11, HSD11B2, CCDC142, SOWAHB, NUDT13, TANK, GAMT, COL4A2, MOSPD1, KRTAP26-1, PCMTD1, ARHGAP19, ILDR1, IL37, DMBX1, CTXN3,
ZNF559, STXBP3, AARSD1, NTNG2, GPATCH3, CT45A5, HEXIM1, MAP3K3, NANOS3, C1QBP, CORIN, PTH2R, SULT1C4, DCAF4L2, MMRN2, B4GALT5, H2AC4, PDGFC, ZBTB35, PHRF1, MIPEP, EIF4A3, TUT4, TEX13B, CLDND1,
EDDM3A, RMC1, OR2M7, SP9, SCIMP, HOMER3, ROM1, CAMK2D, HMHB1, S100A9, CARNS1, BICDL1, STAG2, OR10W1, TPSB2, BUB1B-PAK6, CYFIP2, PGAP1, HS6ST3, CWF19L2, CDC50A, ZNF223, C3AR1, RGPD5, JPH4,
GJD4, UBA6, LAG3, PRKCSH, TLR9, FAM90A1, AFF1, DEPDC7, TMC6, SPRED1, CARMIL3, TCEAL1, CLOCK, LRP2
